NFATC1 (nuclear factor of activated T cells 1) (part 4 of 4)
Homo sapiens, TFLink, small- and large-scale evidence

Targets, continued:
SLC35B4, SLC35C1, SLC35D1, SLC35D2, SLC35D4, SLC35E1, SLC35E2B, SLC35E3, SLC35E4, SLC35F2, SLC35F5, SLC35F6, SLC35G1, SLC35G2, SLC35G5, SLC35H1, SLC36A1, SLC36A4, SLC37A1, SLC37A3, SLC38A1, SLC38A10, SLC38A12, SLC38A2, SLC38A6,
SLC38A7, SLC38A8, SLC38A9, SLC39A1, SLC39A10, SLC39A11, SLC39A13, SLC39A14, SLC39A3, SLC39A6, SLC39A7, SLC39A8, SLC39A9, SLC3A2, SLC41A1, SLC41A2, SLC43A1, SLC43A2, SLC43A3, SLC44A1, SLC44A2, SLC44A3, SLC45A2, SLC45A3, SLC45A4,
SLC46A3, SLC48A1, SLC49A4, SLC4A11, SLC4A1AP, SLC4A2, SLC4A4, SLC4A7, SLC4A8, SLC50A1, SLC51A, SLC52A2, SLC5A2, SLC5A3, SLC5A6, SLC5A9, SLC60A2, SLC61A1, SLC66A1, SLC66A1LP, SLC66A2, SLC66A3, SLC67A1, SLC67A2, SLC6A12,
SLC6A13, SLC6A20, SLC6A6, SLC6A8, SLC71A1, SLC71A2, SLC71A3P, SLC75A1, SLC7A1, SLC7A11, SLC7A2, SLC7A4, SLC7A5, SLC7A6, SLC7A6OS, SLC7A7, SLC7A8, SLC8B1, SLC9A1, SLC9A5, SLC9A6, SLC9A7, SLC9A8, SLC9A9, SLC9B1,
SLC9B2, SLC9C1, SLC9D1, SLCO1A2, SLCO4A1, SLF1, SLF2, SLFN11, SLFN12, SLFN12L, SLFN13, SLFN5, SLFNL1, SLIRP, SLIRP-OT1, SLIT2, SLK, SLMAP, SLPI, SLTM, SLU7, SLX4, SLX4IP, SLX9, SMAD1,
SMAD2, SMAD3, SMAD4, SMAD5, SMAD6, SMAD7, SMAGP, SMAP1, SMAP2, SMARCA1, SMARCA2, SMARCA4, SMARCA5, SMARCAD1, SMARCAL1, SMARCB1, SMARCC1, SMARCC2, SMARCD1, SMARCD2, SMARCD3, SMARCE1, SMC1A, SMC1B, SMC2,
SMC3, SMC4, SMC5, SMC6, SMCHD1, SMCO4, SMCR8, SMDT1, SMG1, SMG5, SMG6, SMG7, SMG8, SMG9, SMIM1, SMIM12, SMIM13, SMIM14, SMIM15, SMIM19, SMIM20, SMIM26, SMIM29, SMIM30, SMIM7,
SMIM8, SMNDC1, SMO, SMOX, SMPD1, SMPD2, SMPD3, SMPD4, SMPDL3A, SMPDL3B, SMS, SMTN, SMU1, SMUG1, SMURF1, SMURF2, SMYD2, SMYD3, SMYD5, SNAI1, SNAI2, SNAI3, SNAP23, SNAP29, SNAP47,
SNAPC1, SNAPC2, SNAPC3, SNAPC4, SNAPC5, SNAPIN, SNCA, SNCAIP, SNCG, SND1, SNED1, SNF8, SNIP1, SNN, SNORC, SNPH, SNRK, SNRNP200, SNRNP25, SNRNP27, SNRNP35, SNRNP40, SNRNP48, SNRNP70, SNRPA,
SNRPA1, SNRPB, SNRPB2, SNRPC, SNRPD1, SNRPD2, SNRPD3, SNRPE, SNRPF, SNRPG, SNRPN, SNTB2, SNU13, SNUPN, SNURF, SNW1, SNX1, SNX10, SNX11, SNX12, SNX13, SNX14, SNX15, SNX16, SNX17,
SNX18, SNX19, SNX2, SNX21, SNX22, SNX24, SNX25, SNX27, SNX29, SNX3, SNX30, SNX32, SNX33, SNX4, SNX5, SNX6, SNX7, SNX8, SOAT1, SOBP, SOCS1, SOCS2, SOCS3, SOCS4, SOCS5,
SOCS6, SOCS7, SOD1, SOD2, SOHLH2, SON, SORBS1, SORBS2, SORBS3, SORD, SORL1, SORT1, SOS1, SOS2, SOWAHC, SOX12, SOX13, SOX17, SOX18, SOX6, SOX7, SOX8, SP1, SP100, SP110,
SP140, SP140L, SP2, SP3, SP4, SP7, SP8, SPA17, SPAAR, SPACA5, SPACA6, SPACA9, SPAG1, SPAG16, SPAG17, SPAG4, SPAG5, SPAG7, SPAG9, SPARC, SPART, SPAST, SPATA1, SPATA13, SPATA17,
SPATA2, SPATA20, SPATA24, SPATA2L, SPATA32, SPATA33, SPATA4, SPATA6, SPATA6L, SPATA7, SPATC1L, SPATS2, SPATS2L, SPC24, SPC25, SPCS1, SPCS2, SPCS3, SPDL1, SPDYC, SPECC1L, SPEF1, SPEF2, SPEN, SPG11,
SPG21, SPG7, SPHK1, SPHK2, SPICE1, SPIDR, SPIN1, SPIN2B, SPIN3, SPINDOC, SPINK1, SPIRE1, SPIRE2, SPMAP2L, SPMIP4, SPN, SPNS1, SPNS2, SPOCD1, SPOCK1, SPOCK2, SPOP, SPOPL, SPOUT1, SPPL2A,
SPPL2B, SPPL3, SPR, SPRED1, SPRED2, SPRED3, SPRING, SPRTN, SPRY1, SPRY2, SPRY4, SPRYD3, SPRYD4, SPRYD7, SPSB1, SPSB2, SPSB3, SPTAN1, SPTBN1, SPTBN2, SPTBN4, SPTLC1, SPTLC2, SPTSSA, SPTY2D1,
SQLE, SQSTM1, SRA1, SRBD1, SRC, SRCAP, SRD5A1, SRD5A3, SREBF1, SREBF2, SREK1, SREK1IP1, SRF, SRFBP1, SRGAP1, SRGAP2, SRGAP2C, SRGAP3, SRGN, SRI, SRM, SRP14, SRP19, SRP54, SRP68,
SRP72, SRP9, SRPK1, SRPK2, SRPK3, SRPRA, SRPRB, SRPX, SRPX2, SRR, SRRD, SRRM1, SRRM2, SRRM3, SRRM5, SRRT, SRSF1, SRSF10, SRSF11, SRSF2, SRSF3, SRSF4, SRSF5, SRSF6, SRSF7,
SRSF8, SRSF9, SRXN1, SS18, SS18L1, SS18L2, SSB, SSBP1, SSBP2, SSBP3, SSBP4, SSC4D, SSC5D, SSH1, SSH2, SSH3, SSNA1, SSPOP, SSR1, SSR2, SSR3, SSR4, SSRP1, SSU72, SSUH2,
SSX2IP, ST13, ST20, ST3GAL1, ST3GAL2, ST3GAL3, ST3GAL4, ST3GAL5, ST3GAL6, ST6GAL1, ST6GALNAC3, ST6GALNAC4, ST6GALNAC6, ST7, ST8SIA4, STAB1, STAG1, STAG2, STAG3, STAM, STAM2, STAMBP, STAP1, STAP2, STARD10,
STARD13, STARD3, STARD3NL, STARD4, STARD5, STARD6, STARD7, STARD8, STARD9, STAT1, STAT2, STAT3, STAT5A, STAT5B, STAT6, STAU1, STAU2, STC2, STEAP1, STEAP1B, STEAP2, STEAP3, STEEP1, STIL, STIM1,
STIM2, STIMATE, STIMATE-MUSTN1, STING1, STIP1, STK10, STK11, STK11IP, STK16, STK17A, STK17B, STK24, STK25, STK26, STK3, STK32B, STK32C, STK35, STK36, STK38, STK38L, STK4, STK40, STKLD1, STMN1,
STMN3, STMP1, STN1, STOM, STOML1, STOML2, STOX2, STPG1, STPG2, STPG4, STRADA, STRADB, STRAP, STRBP, STRIP1, STRIP2, STRN, STRN3, STRN4, STT3A, STT3B, STUB1, STX10, STX11, STX12,
STX16, STX16-NPEPL1, STX17, STX18, STX1B, STX3, STX4, STX5, STX7, STX8, STXBP1, STXBP2, STXBP3, STXBP4, STXBP5, STYK1, STYX, STYXL1, STYXL2, SUB1, SUCLA2, SUCLG1, SUCLG2, SUCO, SUFU,
SUGCT, SUGP1, SUGP2, SUGT1, SULF2, SULT1B1, SULT1C4, SULT2B1, SULT6B1, SUMF1, SUMF2, SUMO1, SUMO2, SUMO3, SUN1, SUN2, SUOX, SUPT16H, SUPT20H, SUPT3H, SUPT4H1, SUPT5H, SUPT6H, SUPT7L, SUPV3L1,
SURF1, SURF2, SURF4, SURF6, SUSD1, SUSD5, SUSD6, SUV39H1, SUV39H2, SUZ12, SV2B, SVBP, SVEP1, SVIL, SVIP, SVOPL, SWAP70, SWI5, SWSAP1, SWT1, SYAP1, SYCE1L, SYCE2, SYDE1, SYDE2,
SYF2, SYMPK, SYN2, SYNC, SYNCRIP, SYNE1, SYNE2, SYNE4, SYNGAP1, SYNGR2, SYNGR4, SYNJ1, SYNJ2, SYNJ2BP, SYNJ2BP-COX16, SYNM, SYNPO, SYNRG, SYP, SYPL1, SYS1, SYS1-DBNDD2, SYT1, SYT12, SYTL3,
SYTL4, SYVN1, SZRD1, SZT2, TAB1, TAB2, TAB3, TAC1, TAC4, TACC1, TACC2, TACC3, TACO1, TACSTD2, TADA1, TADA2B, TADA3, TAF1, TAF10, TAF11, TAF12, TAF13, TAF15, TAF1A, TAF1B,
TAF1C, TAF1D, TAF2, TAF3, TAF4, TAF4B, TAF5, TAF5L, TAF6, TAF6L, TAF7, TAF8, TAF9, TAF9B, TAFA2, TAFAZZIN, TAGLN2, TAL1, TALDO1, TAMALIN, TAMM41, TANC1, TANGO2, TANGO6, TANK,
TAOK1, TAOK2, TAOK3, TAP2, TAPBP, TAPBPL, TAPT1, TARBP1, TARBP2, TARDBP, TARS1, TARS2, TARS3, TAS1R1, TAS1R3, TASL, TASOR2, TASP1, TATDN1, TATDN2, TATDN3, TAX1BP1, TAX1BP3, TBC1D1, TBC1D10A,
TBC1D10B, TBC1D10C, TBC1D12, TBC1D13, TBC1D14, TBC1D15, TBC1D16, TBC1D17, TBC1D19, TBC1D2, TBC1D20, TBC1D22A, TBC1D22B, TBC1D23, TBC1D24, TBC1D31, TBC1D32, TBC1D4, TBC1D5, TBC1D7, TBC1D8, TBC1D8B, TBC1D9, TBCA, TBCB,
TBCC, TBCCD1, TBCD, TBCE, TBCEL, TBCK, TBK1, TBKBP1, TBL1X, TBL1XR1, TBL2, TBL3, TBP, TBPL1, TBX1, TBX15, TBX18, TBX3, TBX4, TBX6, TBXA2R, TBXAS1, TCAF1, TCAIM, TCEA1,
TCEA2, TCEAL1, TCEAL4, TCEAL8, TCEAL9, TCEANC, TCEANC2, TCERG1, TCF12, TCF25, TCF3, TCF4, TCF7, TCF7L1, TCF7L2, TCHP, TCIM, TCIRG1, TCN2, TCOF1, TCP1, TCP11L1, TCP11L2, TCTA, TCTN1,
TCTN2, TCTN3, TDG, TDP1, TDP2, TDRD10, TDRD12, TDRD3, TDRD9, TDRKH, TDRP, TEAD1, TEAD2, TEAD4, TECPR1, TECPR2, TECR, TEDC1, TEDC2, TEFM, TEK, TEKT1, TEKTIP1, TELO2, TEN1,
TENT2, TENT4A, TENT4B, TENT5A, TENT5C, TEP1, TEPSIN, TERF1, TERF2, TERF2IP, TESC, TESK1, TESK2, TESPA1, TET2, TET3, TEX10, TEX14, TEX2, TEX22, TEX261, TEX264, TEX29, TEX30, TEX38,
TEX52, TEX55, TEX9, TFAM, TFAP2A, TFAP4, TFB1M, TFB2M, TFCP2, TFDP1, TFDP2, TFEB, TFEC, TFG, TFIP11, TFPI, TFPI2, TFPT, TFRC, TG, TGDS, TGFB1, TGFB1I1, TGFB2, TGFB3,
TGFBI, TGFBR1, TGFBR2, TGFBR3, TGFBRAP1, TGIF1, TGIF2, TGIF2-RAB5IF, TGOLN2, TGS1, THADA, THAP1, THAP10, THAP11, THAP12, THAP2, THAP4, THAP5, THAP7, THAP8, THAP9, THBD, THBS1, THBS2, THBS3,
THBS4, THEM4, THEM6, THG1L, THNSL1, THOC1, THOC2, THOC3, THOC5, THOC6, THOC7, THOP1, THRA, THRAP3, THSD1, THSD4, THSD7A, THSD8, THTPA, THUMPD1, THUMPD2, THUMPD3, THYN1, TIA1, TIAL1,
TIAM2, TICAM1, TICAM2, TICRR, TIE1, TIFA, TIGAR, TIGD1, TIGD2, TIGD4, TIGD5, TIGD6, TIGD7, TIMCC, TIMELESS, TIMM10, TIMM10B, TIMM13, TIMM17A, TIMM17B, TIMM21, TIMM22, TIMM23, TIMM23B, TIMM29,
TIMM44, TIMM50, TIMM8A, TIMM8B, TIMM9, TIMMDC1, TIMP1, TIMP2, TINAGL1, TINF2, TIPARP, TIPE1, TIPE3, TIPIN, TIPRL, TIRAP, TJAP1, TJP1, TJP2, TK1, TK2, TKFC, TKT, TLCD1, TLCD3A,
TLCD3B, TLCD5, TLE1, TLE2, TLE3, TLE4, TLE5, TLK1, TLK2, TLL2, TLN1, TLN2, TLNRD1, TLR1, TLR4, TLR6, TM2D1, TM2D2, TM2D3, TM4SF1, TM4SF18, TM7SF2, TM7SF3, TM9SF1, TM9SF2,
TM9SF3, TM9SF4, TMA16, TMA7, TMBIM1, TMBIM4, TMBIM6, TMC1, TMC4, TMC6, TMC7, TMC8, TMCC1, TMCC2, TMCC3, TMCO1, TMCO4, TMCO6, TMED1, TMED10, TMED2, TMED4, TMED5, TMED7, TMED8,
TMED9, TMEM100, TMEM101, TMEM102, TMEM106A, TMEM106B, TMEM106C, TMEM109, TMEM11, TMEM114, TMEM115, TMEM116, TMEM117, TMEM120A, TMEM120B, TMEM121, TMEM123, TMEM126A, TMEM126B, TMEM127, TMEM128, TMEM129, TMEM131, TMEM131L, TMEM132A,
TMEM134, TMEM135, TMEM138, TMEM141, TMEM143, TMEM144, TMEM147, TMEM14A, TMEM14B, TMEM14C, TMEM150A, TMEM154, TMEM156, TMEM160, TMEM161A, TMEM161B, TMEM164, TMEM165, TMEM167A, TMEM167B, TMEM168, TMEM169, TMEM17, TMEM170A, TMEM175,
TMEM177, TMEM179, TMEM179B, TMEM18, TMEM182, TMEM183A, TMEM184B, TMEM184C, TMEM185A, TMEM185B, TMEM186, TMEM187, TMEM192, TMEM200B, TMEM203, TMEM204, TMEM205, TMEM208, TMEM209, TMEM214, TMEM216, TMEM217, TMEM218, TMEM219, TMEM220,
TMEM221, TMEM222, TMEM223, TMEM225B, TMEM230, TMEM231, TMEM232, TMEM234, TMEM237, TMEM238, TMEM240, TMEM242, TMEM243, TMEM245, TMEM248, TMEM25, TMEM250, TMEM253, TMEM254, TMEM255B, TMEM256, TMEM256-PLSCR3, TMEM258, TMEM259, TMEM260,
TMEM263, TMEM267, TMEM268, TMEM269, TMEM273, TMEM33, TMEM35A, TMEM35B, TMEM38A, TMEM39A, TMEM39B, TMEM41A, TMEM41B, TMEM42, TMEM43, TMEM44, TMEM45A, TMEM47, TMEM50A, TMEM50B, TMEM51, TMEM53, TMEM59, TMEM60, TMEM62,
TMEM63A, TMEM63B, TMEM64, TMEM65, TMEM67, TMEM68, TMEM69, TMEM70, TMEM79, TMEM80, TMEM87A, TMEM87B, TMEM88, TMEM8B, TMEM9, TMEM91, TMEM94, TMEM97, TMEM98, TMEM9B, TMF1, TMIE, TMLHE, TMOD3, TMPO,
TMPPE, TMPRSS3, TMPRSS4, TMSB10, TMSB15A, TMSB15B, TMSB4X, TMT1A, TMTC2, TMTC3, TMTC4, TMUB1, TMUB2, TMX1, TMX2, TMX3, TMX4, TNC, TNF, TNFAIP1, TNFAIP2, TNFAIP3, TNFAIP8, TNFRSF10A, TNFRSF10B,
TNFRSF10C, TNFRSF10D, TNFRSF14, TNFRSF17, TNFRSF19, TNFRSF1A, TNFRSF1B, TNFRSF21, TNFRSF6B, TNFRSF8, TNFRSF9, TNFSF10, TNFSF12, TNFSF13, TNFSF15, TNFSF18, TNFSF4, TNFSF9, TNIK, TNIP1, TNIP2, TNIP3, TNK1, TNK2, TNKS,
TNKS2, TNNC1, TNNC2, TNNI3K, TNNT3, TNPO1, TNPO2, TNPO3, TNRC18, TNRC6A, TNRC6B, TNRC6C, TNS1, TNS2, TNS3, TNS4, TOB1, TOB2, TOE1, TOGARAM1, TOLLIP, TOM1, TOM1L2, TOMM20, TOMM22,
TOMM34, TOMM40, TOMM40L, TOMM5, TOMM6, TOMM7, TOMM70, TONSL, TOP1, TOP1MT, TOP2A, TOP2B, TOP3A, TOP3B, TOP6BL, TOPBP1, TOPORS, TOR1A, TOR1AIP1, TOR1AIP2, TOR1B, TOR2A, TOR3A, TOR4A, TOX,
TOX2, TOX4, TP53, TP53BP1, TP53BP2, TP53I11, TP53I13, TP53I3, TP53INP1, TP53INP2, TP53RK, TPBG, TPCN1, TPCN2, TPD52L2, TPGS1, TPGS2, TPI1, TPK1, TPM1, TPM2, TPM3, TPM4, TPMT, TPP1,
TPP2, TPPP3, TPR, TPRA1, TPRG1L, TPRKB, TPRN, TPST1, TPST2, TPT1, TPX2, TRA2A, TRA2B, TRABD2A, TRAC, TRADD, TRAF2, TRAF3, TRAF3IP2, TRAF4, TRAF5, TRAF6, TRAF7, TRAFD1, TRAIP,
TRAJ1, TRAJ10, TRAJ11, TRAJ12, TRAJ2, TRAJ28, TRAJ31, TRAJ32, TRAJ33, TRAJ34, TRAJ35, TRAJ40, TRAJ44, TRAJ45, TRAJ46, TRAJ47, TRAJ48, TRAJ49, TRAJ50, TRAJ52, TRAJ54, TRAJ56, TRAJ6, TRAJ61, TRAJ7,
TRAJ9, TRAK1, TRAK2, TRAM1, TRAM1L1, TRAM2, TRANK1, TRAP1, TRAPPC1, TRAPPC10, TRAPPC11, TRAPPC12, TRAPPC13, TRAPPC14, TRAPPC2, TRAPPC2B, TRAPPC2L, TRAPPC3, TRAPPC4, TRAPPC5, TRAPPC6A, TRAPPC6B, TRAPPC8, TRAPPC9, TRAV13-2,
TRAV26-1, TRAV34, TRBV12-3, TRDMT1, TRERF1, TREX1, TRIAP1, TRIB1, TRIB2, TRIB3, TRIM11, TRIM13, TRIM14, TRIM16, TRIM16L, TRIM17, TRIM2, TRIM21, TRIM22, TRIM23, TRIM24, TRIM25, TRIM26, TRIM27, TRIM28,
TRIM3, TRIM32, TRIM33, TRIM34, TRIM35, TRIM36, TRIM37, TRIM38, TRIM39, TRIM4, TRIM41, TRIM44, TRIM46, TRIM47, TRIM5, TRIM52, TRIM56, TRIM59, TRIM62, TRIM65, TRIM66, TRIM68, TRIM69, TRIM7, TRIM8,
TRIO, TRIOBP, TRIP10, TRIP11, TRIP12, TRIP13, TRIP4, TRIP6, TRIQK, TRIR, TRIT1, TRMO, TRMT1, TRMT10A, TRMT10B, TRMT10C, TRMT11, TRMT112, TRMT13, TRMT1L, TRMT2A, TRMT2B, TRMT44, TRMT5, TRMT6,
TRMT61B, TRMU, TRNAU1AP, TRNP1, TRNT1, TRO, TROAP, TRPC1, TRPC4AP, TRPM4, TRPM7, TRPS1, TRPT1, TRPV2, TRPV4, TRRAP, TRUB1, TRUB2, TSACC, TSC1, TSC2, TSC22D1, TSC22D2, TSC22D3, TSC22D4,
TSEN15, TSEN2, TSEN34, TSEN54, TSFM, TSG101, TSGA10, TSHR, TSHZ1, TSHZ2, TSKU, TSLIG1, TSLIG2, TSLIG3A, TSLIG3B, TSLIG3C, TSN, TSNARE1, TSNAX, TSNAX-DISC1, TSNAXIP1, TSPAN10, TSPAN12, TSPAN14, TSPAN16,
TSPAN17, TSPAN31, TSPAN32, TSPAN4, TSPAN5, TSPAN6, TSPAN7, TSPAN9, TSPO, TSPOAP1, TSPYL1, TSPYL2, TSPYL4, TSPYL5, TSR1, TSR2, TSR3, TSSC4, TSSK3, TSSK4, TSSK6, TST, TSTD1, TSTD2, TSTD3P,
TTBK2, TTC1, TTC12, TTC13, TTC14, TTC16, TTC17, TTC19, TTC21A, TTC21B, TTC23, TTC23L, TTC27, TTC28, TTC3, TTC31, TTC32, TTC33, TTC38, TTC39A, TTC39B, TTC39C, TTC4, TTC5, TTC7A,
TTC8, TTC9C, TTF1, TTF2, TTI1, TTI2, TTK, TTL, TTLL1, TTLL11, TTLL12, TTLL13, TTLL3, TTLL4, TTLL5, TTLL7, TTLL9, TTPAL, TTYH2, TTYH3, TUBA1A, TUBA1B, TUBA1C, TUBA4A, TUBB,
TUBB2A, TUBB3, TUBB4B, TUBB6, TUBD1, TUBE1, TUBG1, TUBG2, TUBGCP2, TUBGCP3, TUBGCP4, TUBGCP5, TUBGCP6, TUFM, TUFT1, TULP2, TULP3, TULP4, TUSC1, TUSC2, TUT1, TUT4, TUT7, TVP23A, TVP23B,
TVP23C, TWF1, TWF2, TWIST2, TWNK, TWSG1, TXLNA, TXLNB, TXLNG, TXN, TXN2, TXNDC11, TXNDC12, TXNDC15, TXNDC16, TXNDC17, TXNDC5, TXNDC9, TXNIP, TXNL1, TXNL4A, TXNL4B, TXNRD1, TXNRD2, TXNRD3,
TYK2, TYMP, TYMS, TYSND1, TYW1, TYW1B, TYW2, TYW3, TYW5, TZMP1, U2AF2, U2SURP, UACA, UAP1, UAP1L1, UBA1, UBA2, UBA3, UBA5, UBA52, UBA6, UBA7, UBAC2, UBALD1, UBALD2,
UBAP1, UBAP2, UBAP2L, UBASH3B, UBB, UBC, UBE2A, UBE2B, UBE2C, UBE2D1, UBE2D2, UBE2D3, UBE2D4, UBE2E1, UBE2E2, UBE2E3, UBE2F, UBE2F-SCLY, UBE2G1, UBE2G2, UBE2H, UBE2I, UBE2J1, UBE2J2, UBE2K,
UBE2L3, UBE2L5, UBE2L6, UBE2M, UBE2N, UBE2O, UBE2Q1, UBE2Q2, UBE2R2, UBE2S, UBE2T, UBE2V1, UBE2V2, UBE2W, UBE2Z, UBE3A, UBE3B, UBE3C, UBE3D, UBE4A, UBE4B, UBFD1, UBIAD1, UBL3, UBL5,
UBL7, UBLCP1, UBN1, UBN2, UBOX5, UBP1, UBQLN1, UBQLN2, UBQLN4, UBR1, UBR2, UBR3, UBR4, UBR5, UBR7, UBTD1, UBTD2, UBTF, UBXN1, UBXN11, UBXN2A, UBXN2B, UBXN4, UBXN6, UBXN7,
UBXN8, UCHL1, UCHL3, UCHL5, UCK1, UCKL1, UCP2, UEVLD, UFC1, UFD1, UFL1, UFM1, UFSP1, UFSP2, UGCG, UGDH, UGGT1, UGGT2, UGP2, UGT1A1, UHMK1, UHRF2, UIMC1, ULBP1, ULBP2,
ULBP3, ULK1, ULK2, ULK3, ULK4, UMAD1, UMPS, UNC119, UNC119B, UNC13B, UNC13D, UNC45A, UNC50, UNC5CL, UNC93B1, UNG, UNK, UPF1, UPF2, UPF3A, UPF3B, UPK2, UPK3BL1, UPP1, UPP2,
UPRT, UQCC1, UQCC2, UQCC4, UQCC5, UQCC6, UQCR10, UQCR11, UQCRB, UQCRC1, UQCRC2, UQCRFS1, UQCRH, UQCRQ, URB1, URB2, URGCP, URGCP-MRPS24, URI1, URM1, UROD, UROS, USB1, USE1, USF1,
USF2, USF3, USHBP1, USO1, USP1, USP10, USP11, USP12, USP13, USP14, USP15, USP16, USP18, USP19, USP2, USP20, USP21, USP22, USP24, USP25, USP27X, USP28, USP3, USP30, USP31,
USP32, USP33, USP34, USP35, USP36, USP37, USP38, USP39, USP4, USP40, USP42, USP44, USP45, USP46, USP47, USP48, USP49, USP5, USP51, USP53, USP54, USP6NL, USP7, USP8, USP9X,
USPL1, UST, UTP11, UTP14A, UTP15, UTP18, UTP20, UTP23, UTP25, UTP3, UTP4, UTP6, UTRN, UTS2B, UVRAG, UVSSA, UXS1, UXT, VAC14, VAMP1, VAMP2, VAMP3, VAMP4, VAMP5, VAMP7,
VAMP8, VANGL1, VAPA, VAPB, VARS1, VARS2, VASH1, VASH2, VASN, VASP, VAT1, VAV2, VBP1, VCAM1, VCAN, VCF1, VCF2, VCL, VCP, VCPIP1, VCPKMT, VDAC1, VDAC2, VDAC3, VDR,
VEGFA, VEGFB, VEPH1, VEZF1, VEZT, VGLL3, VGLL4, VHL, VILL, VIM, VIPAS39, VIRMA, VKORC1, VKORC1L1, VLDLR, VMA12, VMA22, VMAC, VMP1, VNN1, VOPP1, VPREB3, VPS11, VPS13A, VPS13B,
VPS13C, VPS16, VPS18, VPS25, VPS26A, VPS26B, VPS26C, VPS28, VPS29, VPS33A, VPS33B, VPS35, VPS35L, VPS36, VPS37A, VPS37B, VPS37C, VPS39, VPS41, VPS45, VPS4A, VPS4B, VPS50, VPS51, VPS52,
VPS53, VPS54, VPS72, VPS8, VPS9D1, VRK2, VRK3, VRTN, VSIG10, VSIG10L, VSIR, VSX2, VTA1, VTCN1, VTI1A, VTI1B, VTN, VWA1, VWA5A, VWA7, VWA8, VWCE, VWF, WAC, WAPL,
WARS1, WARS2, WAS, WASF1, WASF2, WASF3, WASHC2A, WASHC2C, WASHC3, WASHC4, WASHC5, WASL, WBP1, WBP11, WBP1L, WBP2, WBP2NL, WBP4, WDCP, WDFY1, WDFY2, WDFY3, WDFY4, WDHD1, WDPCP,
WDR1, WDR11, WDR12, WDR13, WDR18, WDR19, WDR20, WDR24, WDR25, WDR26, WDR27, WDR3, WDR31, WDR33, WDR35, WDR36, WDR37, WDR4, WDR41, WDR43, WDR44, WDR45, WDR45B, WDR46, WDR47,
WDR48, WDR5, WDR53, WDR54, WDR55, WDR59, WDR5B, WDR6, WDR62, WDR64, WDR7, WDR70, WDR72, WDR73, WDR74, WDR75, WDR77, WDR81, WDR82, WDR83, WDR83OS, WDR87, WDR89, WDR90, WDR91,
WDR93, WDSUB1, WDTC1, WEE1, WFDC3, WFIKKN1, WFS1, WHAMM, WHR1, WHRN, WIPF2, WIPI1, WIPI2, WIZ, WLS, WNK1, WNK2, WNK3, WNT10A, WNT2B, WNT5A, WNT9A, WRAP53, WRAP73, WRN,
WRNIP1, WSB1, WSB2, WSCD1, WTAP, WTIP, WWC1, WWC2, WWC3, WWOX, WWP1, WWP2, WWTR1, XAB2, XAF1, XBP1, XIAP, XKR6, XKR9, XPA, XPC, XPNPEP1, XPNPEP3, XPO1, XPO4,
XPO5, XPO6, XPO7, XPOT, XPR1, XRCC1, XRCC2, XRCC3, XRCC4, XRCC5, XRCC6, XRN1, XRN2, XRRA1, XTBD1, XXYLT1, XYLB, XYLT1, YAE1, YAF2, YAP1, YARS1, YARS2, YBEY, YBX1,
YBX3, YDJC, YEATS2, YEATS4, YES1, YIF1A, YIF1B, YIPF1, YIPF2, YIPF3, YIPF4, YIPF5, YIPF6, YIPF7, YJU2, YJU2B, YKT6, YLPM1, YME1L1, YOD1, YPEL1, YPEL2, YPEL3, YPEL4, YPEL5,
YRDC, YTHDC1, YTHDC2, YTHDF1, YTHDF2, YTHDF3, YWHAB, YWHAE, YWHAG, YWHAH, YWHAQ, YWHAZ, YY1, YY1AP1, ZACN, ZAR1L, ZBED11, ZBED3, ZBED4, ZBED5, ZBED6, ZBED8, ZBED8L, ZBTB1, ZBTB10,
ZBTB12, ZBTB14, ZBTB17, ZBTB18, ZBTB2, ZBTB20, ZBTB21, ZBTB22, ZBTB25, ZBTB26, ZBTB3, ZBTB32, ZBTB33, ZBTB34, ZBTB35, ZBTB37, ZBTB38, ZBTB4, ZBTB40, ZBTB41, ZBTB42, ZBTB43, ZBTB44, ZBTB45, ZBTB47,
ZBTB48, ZBTB49, ZBTB5, ZBTB6, ZBTB7A, ZBTB7B, ZBTB8A, ZBTB9, ZC2HC1A, ZC2HC1C, ZC3H10, ZC3H11A, ZC3H11D, ZC3H12A, ZC3H12C, ZC3H13, ZC3H14, ZC3H15, ZC3H18, ZC3H3, ZC3H4, ZC3H6, ZC3H7A, ZC3H7B, ZC3H8,
ZC3HAV1, ZC3HAV1L, ZC3HC1, ZC4H2, ZCCHC10, ZCCHC14, ZCCHC17, ZCCHC18, ZCCHC2, ZCCHC24, ZCCHC4, ZCCHC7, ZCCHC8, ZCCHC9, ZCRB1, ZCWPW1, ZCWPW2, ZDBF2, ZDHHC12, ZDHHC13, ZDHHC14, ZDHHC16, ZDHHC17, ZDHHC18, ZDHHC2,
ZDHHC20, ZDHHC21, ZDHHC24, ZDHHC3, ZDHHC4, ZDHHC5, ZDHHC6, ZDHHC7, ZDHHC8, ZDHHC9, ZEB1, ZEB2, ZER1, ZFAND1, ZFAND2A, ZFAND2B, ZFAND3, ZFAND4, ZFAND5, ZFAND6, ZFAT, ZFC3H1, ZFHX2, ZFHX3, ZFP1,
ZFP14, ZFP2, ZFP28, ZFP3, ZFP30, ZFP36, ZFP36L1, ZFP36L2, ZFP37, ZFP41, ZFP62, ZFP64, ZFP69, ZFP69B, ZFP82, ZFP90, ZFP91, ZFP91-CNTF, ZFPL1, ZFPM1, ZFPM2, ZFR, ZFTA, ZFTRAF1, ZFX,
ZFYVE1, ZFYVE16, ZFYVE19, ZFYVE21, ZFYVE26, ZFYVE27, ZFYVE9, ZGPAT, ZGRF1, ZHX1, ZHX1-C8orf76, ZHX2, ZHX3, ZIK1, ZKSCAN1, ZKSCAN2, ZKSCAN3, ZKSCAN4, ZKSCAN5, ZKSCAN7, ZKSCAN8, ZMAT1, ZMAT2, ZMAT3, ZMAT5,
ZMIZ1, ZMIZ2, ZMPSTE24, ZMYM1, ZMYM2, ZMYM3, ZMYM4, ZMYM5, ZMYM6, ZMYND11, ZMYND12, ZMYND8, ZNF10, ZNF100, ZNF101, ZNF106, ZNF107, ZNF112, ZNF114, ZNF117, ZNF12, ZNF121, ZNF132, ZNF133, ZNF134,
ZNF136, ZNF138, ZNF14, ZNF140, ZNF141, ZNF142, ZNF143, ZNF146, ZNF148, ZNF155, ZNF16, ZNF160, ZNF165, ZNF169, ZNF17, ZNF174, ZNF175, ZNF177, ZNF18, ZNF180, ZNF181, ZNF182, ZNF184, ZNF185, ZNF189,
ZNF19, ZNF195, ZNF197, ZNF2, ZNF20, ZNF200, ZNF202, ZNF205, ZNF207, ZNF211, ZNF212, ZNF213, ZNF214, ZNF215, ZNF217, ZNF219, ZNF221, ZNF222, ZNF223, ZNF224, ZNF226, ZNF227, ZNF229, ZNF23, ZNF230,
ZNF232, ZNF233, ZNF234, ZNF235, ZNF236, ZNF24, ZNF248, ZNF25, ZNF250, ZNF251, ZNF253, ZNF254, ZNF256, ZNF257, ZNF26, ZNF260, ZNF263, ZNF264, ZNF266, ZNF267, ZNF268, ZNF273, ZNF274, ZNF275, ZNF276,
ZNF277, ZNF28, ZNF280C, ZNF280D, ZNF281, ZNF282, ZNF283, ZNF284, ZNF285, ZNF286A, ZNF286B, ZNF287, ZNF292, ZNF3, ZNF30, ZNF300, ZNF302, ZNF304, ZNF311, ZNF316, ZNF317, ZNF318, ZNF319, ZNF320, ZNF321P,
ZNF322, ZNF324, ZNF324B, ZNF326, ZNF329, ZNF331, ZNF335, ZNF337, ZNF33A, ZNF33B, ZNF34, ZNF341, ZNF343, ZNF345, ZNF346, ZNF347, ZNF35, ZNF350, ZNF354A, ZNF354B, ZNF354C, ZNF358, ZNF362, ZNF365, ZNF366,
ZNF367, ZNF37A, ZNF382, ZNF383, ZNF384, ZNF385A, ZNF391, ZNF394, ZNF395, ZNF397, ZNF398, ZNF404, ZNF407, ZNF408, ZNF41, ZNF410, ZNF414, ZNF417, ZNF418, ZNF419, ZNF420, ZNF423, ZNF425, ZNF426, ZNF428,
ZNF429, ZNF43, ZNF430, ZNF431, ZNF432, ZNF433, ZNF436, ZNF438, ZNF439, ZNF44, ZNF440, ZNF441, ZNF442, ZNF443, ZNF444, ZNF445, ZNF446, ZNF449, ZNF45, ZNF451, ZNF454, ZNF460, ZNF461, ZNF462, ZNF468,
ZNF470, ZNF473, ZNF48, ZNF480, ZNF484, ZNF485, ZNF486, ZNF487, ZNF488, ZNF490, ZNF491, ZNF493, ZNF496, ZNF497, ZNF500, ZNF501, ZNF502, ZNF503, ZNF506, ZNF507, ZNF510, ZNF511, ZNF511-PRAP1, ZNF512, ZNF512B,
ZNF513, ZNF514, ZNF516, ZNF517, ZNF518A, ZNF519, ZNF521, ZNF524, ZNF525, ZNF526, ZNF527, ZNF528, ZNF529, ZNF532, ZNF540, ZNF543, ZNF544, ZNF546, ZNF547, ZNF548, ZNF549, ZNF550, ZNF551, ZNF552, ZNF554,
ZNF555, ZNF557, ZNF559, ZNF561, ZNF562, ZNF563, ZNF564, ZNF565, ZNF566, ZNF567, ZNF568, ZNF569, ZNF57, ZNF570, ZNF571, ZNF572, ZNF573, ZNF574, ZNF575, ZNF576, ZNF577, ZNF578, ZNF579, ZNF580, ZNF581,
ZNF582, ZNF583, ZNF584, ZNF585A, ZNF585B, ZNF586, ZNF587, ZNF587B, ZNF589, ZNF592, ZNF593, ZNF594, ZNF596, ZNF597, ZNF598, ZNF599, ZNF600, ZNF605, ZNF606, ZNF607, ZNF608, ZNF609, ZNF610, ZNF611, ZNF613,
ZNF614, ZNF615, ZNF616, ZNF619, ZNF620, ZNF621, ZNF622, ZNF623, ZNF624, ZNF625, ZNF625-ZNF20, ZNF626, ZNF627, ZNF629, ZNF630, ZNF638, ZNF639, ZNF641, ZNF644, ZNF646, ZNF649, ZNF652, ZNF653, ZNF654, ZNF655,
ZNF658, ZNF66, ZNF660, ZNF664, ZNF665, ZNF667, ZNF668, ZNF669, ZNF670, ZNF670-ZNF695, ZNF671, ZNF672, ZNF674, ZNF675, ZNF677, ZNF678, ZNF680, ZNF681, ZNF682, ZNF684, ZNF687, ZNF688, ZNF689, ZNF69, ZNF691,
ZNF692, ZNF695, ZNF697, ZNF699, ZNF7, ZNF70, ZNF700, ZNF701, ZNF703, ZNF704, ZNF705A, ZNF706, ZNF707, ZNF708, ZNF709, ZNF71, ZNF710, ZNF713, ZNF714, ZNF717, ZNF718, ZNF721, ZNF724, ZNF727, ZNF730,
ZNF736, ZNF737, ZNF738, ZNF74, ZNF740, ZNF747, ZNF749, ZNF75A, ZNF75D, ZNF76, ZNF761, ZNF763, ZNF764, ZNF765, ZNF766, ZNF768, ZNF77, ZNF770, ZNF771, ZNF772, ZNF773, ZNF774, ZNF775, ZNF776, ZNF777,
ZNF778, ZNF780A, ZNF780B, ZNF781, ZNF782, ZNF783, ZNF784, ZNF785, ZNF786, ZNF787, ZNF788P, ZNF789, ZNF79, ZNF790, ZNF791, ZNF792, ZNF799, ZNF8, ZNF800, ZNF804A, ZNF805, ZNF808, ZNF81, ZNF813, ZNF814,
ZNF816, ZNF821, ZNF823, ZNF827, ZNF829, ZNF83, ZNF830, ZNF831, ZNF836, ZNF837, ZNF839, ZNF84, ZNF841, ZNF843, ZNF844, ZNF845, ZNF846, ZNF85, ZNF850, ZNF852, ZNF860, ZNF862, ZNF865, ZNF875, ZNF878,
ZNF879, ZNF880, ZNF888, ZNF891, ZNF91, ZNF92, ZNF93, ZNFX1, ZNG1C, ZNG1E, ZNHIT1, ZNHIT2, ZNHIT3, ZNHIT6, ZNRD2, ZNRF2, ZNRF3, ZP1, ZP3, ZPBP2, ZPR1, ZRANB2, ZRANB3, ZRSR2, ZSCAN10,
ZSCAN12, ZSCAN16, ZSCAN18, ZSCAN2, ZSCAN20, ZSCAN21, ZSCAN22, ZSCAN23, ZSCAN25, ZSCAN26, ZSCAN29, ZSCAN30, ZSCAN31, ZSCAN32, ZSCAN5A, ZSCAN9, ZSWIM1, ZSWIM2, ZSWIM3, ZSWIM4, ZSWIM6, ZSWIM7, ZSWIM8, ZSWIM9, ZUP1,
ZW10, ZWILCH, ZWINT, ZXDC, ZYG11B, ZYX, ZZEF1, ZZZ3
